single-multicellular organism process
Homo sapiens, Harmonizome dataset GO Biological Process Annotations 2015

A biological process occurring within a single, multicellular organism. (Gene Ontology, GO_0044707)

Link: http://amigo.geneontology.org/amigo/term/GO:0044707
Set type: biological process

Genes (3127):
A2M AAAS AARS1 ABAT ABCA1 ABCA12 ABCA4 ABCA5 ABCA7 ABCC4 ABCC6 ABCG1 ABCG5 ABCG8 ABHD12 ABI1 ABL1 ABL2 ABLIM1 ABR ACACA ACADL ACADVL ACD ACE
ACE2 ACKR2 ACO1 ACRV1 ACSBG2 ACSL3 ACTA1 ACTA2 ACTB ACTC1 ACTG2 ACTN1 ACTN2 ACTN4 ACVR1 ACVR1B ACVR1C ACVR2A ACVR2B ACVRL1 ADA2 ADAD1 ADAM10 ADAM15 ADAM17
ADAM18 ADAM2 ADAM22 ADAM9 ADAMTS14 ADAMTS16 ADAMTS2 ADAMTS3 ADAMTS9 ADCY1 ADCY2 ADCY3 ADCY4 ADCY5 ADCY6 ADCY7 ADCY8 ADCY9 ADCYAP1 ADCYAP1R1 ADD1 ADGRG1 ADGRV1 ADH5 ADIPOQ
ADK ADM ADM2 ADORA1 ADORA2A ADORA2B ADRA1A ADRA1B ADRA1D ADRA2A ADRA2B ADRA2C ADRB1 ADRB2 ADRB3 AFF2 AFG2A AGFG1 AGO2 AGR2 AGRP AGT AGTPBP1 AGTR1 AGTR2
AHI1 AHR AHSG AIDA AIPL1 AK3 AKAP1 AKAP10 AKAP9 AKR1B10 AKR1C1 AKR1C2 AKR1C3 AKR1D1 AKT1 ALB ALDH1A2 ALDH1A3 ALDH5A1 ALDH7A1 ALDOA ALG5 ALOX12 ALOX12B ALOX15
ALOX5 ALOXE3 ALPL ALS2 ALX1 ALX3 ALX4 AMFR AMN AMPD2 AMPD3 AMPH AMY2A AMY2B ANGPT1 ANGPT2 ANGPT4 ANGPTL2 ANK2 ANKRD11 ANKRD2 ANO1 ANO6 ANXA1 ANXA2
ANXA5 ANXA7 AOC2 AP3B1 APBA1 APBA2 APBB1 APBB1IP APC APCDD1 APLN APLNR APLP2 APOA1 APOA2 APOA5 APOB APOC1 APOC2 APOC3 APOE APOL2 APOM APP APRT
AQP1 AQP2 AQP3 AQP4 AQP5 AQP6 AQP7 AQP9 ARC ARCN1 AREG ARG1 ARG2 ARHGAP35 ARHGDIB ARHGEF11 ARID5B ARIH2 ARL13B ARL6 ARR3 ARRB1 ARRB2 ARRDC3 ARVCF
ARX ASCL1 ASCL2 ASF1B ASH1L ASIC1 ASIC2 ASIC3 ASIP ASPH ASPM ASZ1 ATAD1 ATF4 ATF5 ATG5 ATG7 ATM ATP1A1 ATP1A2 ATP1A3 ATP1B1 ATP1B2 ATP1B3 ATP2A1
ATP2A2 ATP2A3 ATP2B1 ATP2B2 ATP2B3 ATP2B4 ATP6AP2 ATP6V0A4 ATP6V1B1 ATP7A ATP7B ATP8A1 ATP8A2 ATP8B1 ATR ATRNL1 ATXN1 ATXN2 ATXN7 AURKA AVP AVPR1A AVPR1B AVPR2 AXIN1
AXIN2 AXL AZI2 AZU1 B3GNT2 B4GALT1 BAK1 BANP BARHL1 BARX1 BASP1 BATF BAX BBS1 BBS10 BBS12 BBS2 BBS4 BBS5 BBS7 BBS9 BCAR1 BCHE BCL2 BCL9
BCL9L BCOR BCR BDKRB1 BDKRB2 BDNF BEST1 BEST2 BEX3 BFSP2 BGN BHLHA9 BHLHE22 BHLHE40 BHLHE41 BICC1 BLOC1S4 BLOC1S6 BMAL1 BMP1 BMP2 BMP3 BMP4 BMP5 BMP6
BMP7 BMP8A BMP8B BMPR1A BMPR1B BMPR2 BNC2 BOLL BPGM BPIFA1 BPNT2 BPTF BRAF BRME1 BRPF3 BRS3 BSG BST1 BST2 BSX BTBD7 BTBD9 BTC BTG2 BTRC
C14orf39 C1QBP C2CD3 C3AR1 C4BPB C5AR1 C6orf58 CABLES1 CABP4 CACNA1A CACNA1B CACNA1C CACNA1D CACNA1F CACNA1H CACNA1I CACNA1S CACNB2 CACNB4 CACNG1 CACNG2 CACNG4 CACTIN CAD CALB1
CALCA CALD1 CALHM1 CALU CAMK2B CAMK2D CAMK4 CAMTA2 CAP1 CAPN8 CAPN9 CAPZA1 CAPZA2 CAPZB CARMIL1 CARTPT CASP1 CASP14 CASP3 CASQ2 CASR CASZ1 CATSPER1 CATSPER2 CATSPER3
CATSPER4 CATSPERB CATSPERD CATSPERG CAV1 CAVIN3 CBR3 CBX5 CCDC39 CCDC40 CCDC47 CCDC78 CCHCR1 CCIN CCK CCKAR CCKBR CCL11 CCL17 CCM2 CCM2L CCN2 CCND1 CCR2 CCSAP
CD109 CD164 CD177 CD2 CD226 CD244 CD34 CD36 CD4 CD44 CD46 CD47 CD48 CD55 CD58 CD59 CD63 CD84 CD9 CDC42 CDC73 CDH1 CDH11 CDH2 CDH23
CDH3 CDK13 CDK2 CDK20 CDK5 CDKN1B CDKN1C CDKN2D CDO1 CDON CDX1 CDX2 CDX4 CEACAM1 CEACAM16 CEACAM6 CEACAM8 CELA1 CELA3A CELSR1 CELSR2 CEMIP CEMIP2 CEND1 CENPE
CEP131 CER1 CERT1 CETP CFAP20 CFC1 CFD CFDP1 CFL1 CFLAR CFTR CHAT CHD7 CHGA CHIA CHL1 CHM CHMP2B CHRDL1 CHRDL2 CHRM1 CHRM2 CHRM3 CHRM4 CHRM5
CHRNA1 CHRNA10 CHRNA3 CHRNA4 CHRNA5 CHRNA9 CHRNB1 CHRNB2 CHRNB4 CHRND CHRNE CHRNG CHST10 CHST11 CHST2 CHSY1 CHUK CHURC1 CHURC1-FNTB CIART CIB2 CIDEA CILK1 CIMAP1A CITED1
CITED2 CKMT2 CLC CLCN1 CLCN5 CLCNKA CLCNKB CLDN1 CLDN16 CLDN19 CLDN4 CLEC3B CLIC4 CLIC5 CLN3 CLN6 CLN8 CLOCK CLPS CLPSL1 CLPSL2 CLPTM1 CLRN1 CLU CNFN
CNGA1 CNGA2 CNGA3 CNGA4 CNGB1 CNGB3 CNNM4 CNOT1 CNP CNR1 CNR2 CNTN2 CNTN5 CNTNAP1 CNTNAP2 COBL COCH COL10A1 COL11A1 COL11A2 COL12A1 COL13A1 COL14A1 COL15A1 COL16A1
COL17A1 COL18A1 COL19A1 COL1A1 COL1A2 COL23A1 COL25A1 COL26A1 COL2A1 COL3A1 COL4A1 COL4A2 COL4A3 COL4A4 COL4A5 COL4A6 COL5A1 COL5A2 COL5A3 COL6A1 COL6A2 COL6A3 COL6A5 COL6A6 COL7A1
COL8A1 COL8A2 COL9A1 COL9A2 COL9A3 COLEC11 COMT COPA COQ7 CORIN COX11 COX15 COX5B CPB2 CPEB3 CRABP1 CRB2 CREB1 CREBBP CREG1 CREM CRH CRHBP CRHR1 CRIPTO
CRK CRKL CRTC1 CRTC3 CRX CRY1 CRY2 CRYAB CRYBA1 CRYBA4 CRYBB1 CRYBB2 CRYBB3 CRYGA CRYGB CRYGC CRYGD CRYM CRYZ CSF1 CSF1R CSF2RB CSF3 CSGALNACT1 CSK
CSN2 CSN3 CSNK1D CSPG4 CSRNP1 CSRP2 CSRP3 CSTB CTC1 CTHRC1 CTNNA3 CTNNB1 CTNNBIP1 CTNND2 CTNS CTR9 CTRB2 CTRL CTSB CTSD CTSE CTSK CTSL CTSS CTSV
CTSZ CUL4A CUX1 CUX2 CXADR CXCL10 CXCL12 CXCR2 CXCR4 CYB5R3 CYBA CYFIP1 CYLC1 CYLC2 CYP11B2 CYP19A1 CYP1A2 CYP1B1 CYP26A1 CYP26B1 CYP26C1 CYP39A1 CYP4A11 CYP4F11 CYP4F12
CYP4F2 CYP4V2 CYSLTR1 DAAM2 DAB1 DAB2 DACH1 DAG1 DAGLA DAGLB DAND5 DAZ1 DAZ2 DAZ3 DAZ4 DAZL DBH DBI DCAF7 DCDC2 DCHS1 DDR1 DDR2 DDX1 DDX25
DDX4 DDX41 DEAF1 DES DGAT1 DGAT2 DGCR2 DGKA DGKB DGKD DGKE DGKG DGKH DGKI DGKK DGKQ DGKZ DHCR7 DHODH DHRS3 DHX36 DIAPH1 DIAPH2 DICER1 DIP2A
DIS3L2 DISP1 DKK1 DKK2 DKK4 DLG1 DLG2 DLG4 DLG5 DLK1 DLL1 DLL3 DLL4 DLX1 DLX2 DLX4 DLX5 DMBX1 DMD DMP1 DMRT3 DMRTA2 DNAAF1 DNAAF19 DNAAF4
DNAH5 DNAJC19 DNASE1L2 DND1 DOCK1 DOCK11 DOCK6 DOCK8 DOCK9 DOK2 DONSON DOP1B DPCD DPPA2 DPPA5 DPY19L2 DRD1 DRD2 DRD3 DRD4 DRD5 DRG1 DRGX DSC2 DSCAML1
DSG2 DSG4 DSP DSPP DTNA DTNBP1 DUOX2 DUSP22 DUSP6 DVL2 DYNC2H1 DYNC2LI1 DYNLRB1 DZIP1 E2F4 EBF1 EBF3 EBF4 ECE1 ECEL1 ECM1 EDA2R EDAR EDARADD EDF1
EDIL3 EDN1 EDN2 EDN3 EDNRA EDNRB EFEMP1 EFEMP2 EFNA2 EFNA4 EFNB1 EFNB3 EGF EGFL6 EGFR EGR1 EGR2 EHD1 EHD2 EHD3 EHF EI24 EIF2AK3 EIF4EBP2 ELANE
ELAVL1 ELF3 ELN EMD EML2 EMP1 EMP2 EMX1 EMX2 EN1 EN2 ENC1 ENG ENPEP ENPP1 ENPP4 ENTPD1 EOMES EP300 EPAS1 EPB41 EPB41L5 EPHA1 EPHA2 EPHA4
EPHA7 EPHB2 EPO EPS8 ERBB4 ERC1 ERCC1 ERCC2 ERCC6 ERG ERMARD ERMN ESAM ESPN ESR1 ESRRB ETNK2 ETV4 EVC EVI5 EVPL EXT1 EXT2 EYA1 EYA3
EYA4 F10 F11 F11R F12 F13A1 F13B F2 F2R F2RL1 F2RL2 F2RL3 F3 F5 F7 F8 F9 FABP1 FABP2 FABP4 FAM107B FAM161A FAM3C FAS FAT3
FAT4 FBXL15 FBXL20 FBXO11 FCER1G FECH FEM1B FEN1 FES FEZF1 FEZF2 FGA FGB FGD1 FGF1 FGF10 FGF12 FGF13 FGF14 FGF18 FGF2 FGF4 FGF7 FGF8 FGFBP3
FGFR1 FGFR2 FGFR3 FGG FGR FIGLA FKBP1A FKBP1B FKBP8 FLG FLG2 FLI1 FLII FLNA FLT1 FLVCR1 FMN2 FN1 FOS FOSL1 FOXA1 FOXA2 FOXB1 FOXC1 FOXC2
FOXD1 FOXD3 FOXE1 FOXF1 FOXH1 FOXJ1 FOXL1 FOXN1 FOXO1 FOXO3 FOXP2 FOXP3 FOXQ1 FOXS1 FRAT1 FRAT2 FRS2 FSCN2 FST FSTL3 FTO FURIN FUT8 FUZ FXN
FXYD1 FYN FZD2 FZD3 FZD4 FZD5 FZD6 FZD7 FZD9 G6PC1 G6PD GAA GABRA5 GABRB2 GABRB3 GABRG2 GABRR2 GADD45B GADD45G GAK GALNT11 GALR1 GALR2 GALR3 GAMT
GAS1 GAS6 GATA1 GATA2 GATA3 GATA4 GATA5 GATA6 GBA1 GBX1 GBX2 GCH1 GCLC GCLM GCM1 GCM2 GCNT3 GDF11 GDF2 GDF3 GDF7 GDNF GFPT1 GFY GGCX
GGN GGNBP2 GHR GHRHR GHRL GHSR GIGYF2 GIP GJA1 GJA3 GJA4 GJA5 GJA8 GJB2 GJB3 GJB4 GJB6 GJC1 GJC3 GJD2 GKN1 GLG1 GLI1 GLI2 GLI3
GLP1R GLRA1 GLRB GLS GM2A GMCL1 GMFB GNA11 GNA12 GNA13 GNA14 GNA15 GNAI1 GNAI2 GNAI3 GNAL GNAO1 GNAQ GNAS GNAT1 GNAT2 GNAT3 GNB1 GNG13 GNG2
GNG7 GNRH1 GNRH2 GNRHR GP1BA GP1BB GP5 GP6 GP9 GPAT4 GPC3 GPD2 GPI GPLD1 GPM6B GPR143 GPR155 GPR161 GPR179 GPR21 GPR52 GPR65 GPR88 GPRASP3 GPX1
GPX2 GPX4 GRB14 GRB2 GRB7 GREM1 GREM2 GRHL1 GRHL2 GRHL3 GRHPR GRIA1 GRIK1 GRIK2 GRIN1 GRIN2A GRIN2B GRIN2C GRIN2D GRK1 GRK2 GRK7 GRM1 GRM4 GRM5
GRM7 GRM8 GRN GRSF1 GRXCR1 GSC GSDME GSN GSTM2 GSX2 GTF2A1L GTF2IRD1 GUCA1A GUCA1B GUCA1C GUCA2B GUCY1A1 GUCY1A2 GUCY1B1 GUCY2D GUCY2F GZF1 H1-6 H1-7 HABP4
HACD1 HAS2 HBB HBD HBE1 HBG1 HBG2 HCN4 HDAC1 HDAC2 HDAC3 HDAC4 HDAC5 HEG1 HELLS HELT HEMGN HERC1 HES1 HES5 HES7 HEXB HEY1 HEY2 HFE
HGF HHAT HHEX HHIP HIC1 HIF1A HIPK1 HIPK2 HK2 HLA-DRA HLF HLX HMCN1 HMG20B HMGA2 HMGB3 HMGCR HMOX1 HMX1 HMX3 HNF1A HNF1B HNF4A HNMT HNRNPD
HNRNPU HOMER1 HOMER2 HOOK1 HOOK3 HOXA1 HOXA10 HOXA11 HOXA13 HOXA2 HOXA3 HOXA4 HOXA5 HOXA6 HOXA7 HOXA9 HOXB1 HOXB13 HOXB2 HOXB3 HOXB4 HOXB5 HOXB6 HOXB7 HOXB8
HOXB9 HOXC10 HOXC11 HOXC12 HOXC13 HOXC4 HOXC5 HOXC6 HOXC8 HOXC9 HOXD1 HOXD10 HOXD11 HOXD12 HOXD13 HOXD3 HOXD4 HOXD8 HOXD9 HPN HPS1 HPS4 HPS5 HPS6 HRAS
HRC HRG HRH1 HRH2 HRH3 HRH4 HRNR HSBP1 HSD11B2 HSPA5 HSPD1 HSPG2 HTR1A HTR1B HTR1D HTR2A HTR2B HTR2C HTR3A HTR4 HTR6 HTR7 HTRA2 HTT HUNK
HYAL2 IAPP ICAM1 ICMT ID1 ID2 ID3 IDE IDO1 IFITM1 IFNA10 IFNA14 IFNA16 IFNA17 IFNA2 IFNA21 IFNA4 IFNA5 IFNA6 IFNA7 IFNA8 IFNB1 IFNG IFRD1 IFT122
IFT172 IFT20 IFT25 IFT52 IFT54 IFT57 IFT88 IGDCC3 IGF1 IGF2 IGF2R IGFBP5 IGSF10 IHH IL10 IL12B IL12RB2 IL15 IL18 IL1A IL1B IL1RN IL23A IL4 IL4R
IL6 ILK IMPG1 IMPG2 INHBA INPP5D INPP5F INPP5K INPPL1 INSL4 INTU INVS IQCB1 IRAG1 IRAK4 IREB2 IRF1 IRF2 IRF7 IRX1 IRX2 IRX3 IRX4 IRX5 ISL1
ITGA1 ITGA10 ITGA2 ITGA2B ITGA3 ITGA4 ITGA5 ITGA6 ITGA8 ITGAL ITGAM ITGAV ITGAX ITGB1 ITGB1BP1 ITGB2 ITGB3 ITGB5 ITGB6 ITGB7 ITK ITPK1 ITPR1 ITPR2 ITPR3
IVL JAG1 JAG2 JAK2 JAKMIP1 JAM2 JAM3 JAML JCHAIN JHY JMJD1C JPH3 JPH4 JSRP1 JUN JUP KAT2A KAT6A KAZALD1 KAZN KCNA1 KCNA2 KCNA5 KCNAB1 KCNE1
KCNE2 KCNE5 KCNH2 KCNIP2 KCNIP3 KCNJ1 KCNJ10 KCNJ11 KCNJ12 KCNJ2 KCNJ8 KCNK4 KCNK5 KCNMA1 KCNMB1 KCNMB2 KCNMB3 KCNMB4 KCNN4 KCNQ1 KCNQ2 KCNQ4 KCTD15 KDF1 KDM1A
KDM1B KDM4A KDM5A KDM6A KDR KEL KERA KIF11 KIF15 KIF18A KIF22 KIF23 KIF26A KIF2A KIF2B KIF2C KIF3A KIF3B KIF3C KIF4A KIF4B KIF5A KIF9 KIFAP3 KIFC1
KIFC3 KIRREL1 KIT KLC1 KLC2 KLF10 KLF15 KLF2 KLF3 KLF4 KLHL1 KLHL3 KLHL41 KLK6 KLK8 KLKB1 KMT2A KNG1 KPTN KRAS KRT1 KRT12 KRT14 KRT16 KRT17
KRT2 KRT25 KRT27 KRT33B KRT71 KRT83 KRT84 KRTAP4-3 KRTAP4-5 KRTAP4-8 KRTAP4-9 L1CAM LACRT LAMA1 LAMA5 LAMB2 LAMC3 LAMP2 LAT LBH LCA5 LCAT LCE1A LCE1B LCE1C
LCE1D LCE1E LCE1F LCE2A LCE2B LCE2C LCE2D LCE3A LCE3B LCE3C LCE3D LCE3E LCE4A LCE5A LCE6A LCK LCLAT1 LCN1 LCP2 LCT LDB1 LDB2 LDLR LEF1 LEFTY1
LEFTY2 LENEP LEO1 LEP LEPR LFNG LGALS1 LGI4 LGMN LGR4 LHCGR LHFPL5 LHX1 LHX2 LHX8 LIF LIG4 LILRB1 LIMD1 LIN28A LIPA LIPC LIPG LMAN1 LMF1
LMO2 LMOD1 LMOD2 LMOD3 LMX1B LNPK LOC100996750 LORICRIN LOXHD1 LPL LRAT LRCOL1 LRIG1 LRIG2 LRP1 LRP4 LRP5 LRP6 LRP8 LRRK2 LRRN4 LRTOMT LSM14A LSM14B LTB4R
LTBP3 LTBP4 LTF LUM LY6E LYN LYST MAEL MAF MAFB MAFF MAFG MAFK MAG MAGED1 MAGT1 MAK MAN1A2 MAN2A1 MANF MAP1A MAP2K3 MAP2K6 MAPK1 MAPK14
MAPK3 MAPK8 MAPK8IP2 MAPK8IP3 MAPT MARVELD2 MB MBNL3 MC1R MC3R MCAM MCL1 MDFI MDGA2 MDK MECOM MECP2 MED1 MED10 MED12 MED14 MED15 MED17 MED21 MED24
MED27 MED28 MED30 MED7 MEF2A MEF2C MEF2D MEGF8 MEOX1 MEOX2 MEP1A MEP1B MERTK MESP1 MESP2 MET METTL14 METTL3 MEX3C MFN2 MFNG MGAM MGLL MGP MIB1
MICAL2 MID1 MINK1 MINPP1 MIP MITF MKKS MKS1 MLLT3 MLNR MME MMP1 MMP10 MMP11 MMP12 MMP13 MMP14 MMP15 MMP16 MMP19 MMP2 MMP20 MMP24 MMP26 MMP27
MMP3 MMP7 MMP8 MMP9 MMRN1 MMUT MN1 MNS1 MNT MNX1 MOGAT2 MORC1 MORC3 MOV10L1 MPIG6B MPL MPO MPZL3 MR1 MRAP2 MRAS MRC2 MRGPRX2 MSGN1 MSH2
MSH6 MSL3 MSR1 MST1R MSTN MSX1 MSX2 MTA1 MTF2 MTHFR MTURN MUC13 MUC2 MUC4 MUC6 MUSK MXD1 MYB MYBBP1A MYBPC3 MYC MYCBPAP MYCN MYF5 MYF6
MYH1 MYH10 MYH11 MYH13 MYH14 MYH2 MYH3 MYH4 MYH6 MYH7 MYH8 MYL1 MYL12B MYL2 MYL3 MYL4 MYL6 MYL6B MYL9 MYLK MYLK2 MYLK3 MYO15A MYO1A MYO1E
MYO3A MYO3B MYO5A MYO5B MYO6 MYO7A MYO9A MYOC MYOF MYOG MYOM1 MYOM2 MYOT NAB1 NAB2 NAMPT NANOG NANOS2 NANOS3 NAV2 NBEAL2 NBN NCAM2 NCKAP1 NCOA1
NCOA2 NCOA3 NCOR1 NDN NDP NDST1 NDUFA12 NDUFB9 NDUFS6 NEDD4L NEFL NELFA NETO1 NEURL1 NEUROD1 NEUROD2 NF1 NFASC NFAT5 NFATC2 NFATC2IP NFATC3 NFATC4 NFE2 NGF
NGFR NHERF1 NIPBL NIPSNAP1 NKAP NKX1-2 NKX2-1 NKX2-4 NKX2-5 NKX3-1 NKX3-2 NKX6-2 NLGN1 NLGN2 NLGN3 NLGN4X NLGN4Y NLRP14 NLRP3 NME7 NME8 NMU NMUR1 NMUR2 NOB1
NOCT NOD2 NODAL NOG NOS1 NOS2 NOS3 NOTCH1 NOTCH2 NOTCH4 NOTO NOX1 NOX3 NPAP1 NPAS1 NPAS2 NPAS3 NPC1 NPC1L1 NPHP1 NPHP3 NPHP4 NPHS1 NPHS2 NPNT
NPPA NPPB NPPC NPR1 NPR2 NPR3 NPS NPY NPY1R NPY2R NQO2 NR1D1 NR2E1 NR2E3 NR2F1 NR2F2 NR4A2 NR4A3 NRARP NRAS NRCAM NRG3 NRIP1 NRL NRP1
NRXN1 NRXN2 NRXN3 NSDHL NTAN1 NTF4 NTRK1 NTRK2 NTS NTSR1 NTSR2 NUDC NXF5 NXNL1 NXNL2 NYX OAT OBP2A OBP2B OBSCN OCLM ODAD2 ODF1 ODF2 ODF4
OGT OLFML3 OLR1 OMA1 OMP OOEP OPA1 OPA3 OPN1SW OPN4 OPN5 OPRD1 OPRK1 OPRL1 OPRM1 OR10A3 OR10A5 OR10J1 OR10Q1 OR10V1 OR10W1 OR11L1 OR13A1 OR14A16 OR14C36
OR14I1 OR14J1 OR1C1 OR1D2 OR1D5 OR1E1 OR1E2 OR1Q1 OR2D2 OR2M4 OR2S2 OR3A2 OR4D1 OR51B4 OR51B5 OR51B6 OR51I1 OR51I2 OR51M1 OR51V1 OR52A1 OR52A5 OR52B4 OR52D1 OR5A1
OR5A2 OR5AC2 OR5AK2 OR5AN1 OR5AP2 OR5AR1 OR5AS1 OR5AU1 OR5B12 OR5B17 OR5B2 OR5B21 OR5B3 OR5C1 OR5D13 OR5D14 OR5D16 OR5D18 OR5F1 OR5H1 OR5H14 OR5H15 OR5H2 OR5H6 OR5I1
OR5J2 OR5K1 OR5K2 OR5K3 OR5K4 OR5L1 OR5L2 OR5M1 OR5M10 OR5M11 OR5M3 OR5M8 OR5M9 OR5P2 OR5P3 OR5W2 OR6A2 OR6B2 OR6B3 OR6C2 OR6C3 OR6P1 OR6Q1 OR7A5 OR8A1
OR8B12 OR8B2 OR8B3 OR8B4 OR8B8 OR8D1 OR8D2 OR8D4 OR8G1 OR8H1 OR8H2 OR8H3 OR8I2 OR8J1 OR8J3 OR8K1 OR8K3 OR8K5 OR8U1 OR8U3 OR9G4 OR9I1 OR9K2 OR9Q1 OR9Q2
ORAI1 OSGIN1 OSM OSR1 OSTF1 OSTN OTOA OTOF OTOG OTOR OTOS OTX1 OTX2 OVOL2 OXR1 OXT OXTR P2RX1 P2RX2 P2RX3 P2RX4 P2RX6 P2RX7 P2RY1 P2RY12
P3H1 P3H2 PABPC4 PABPN1 PADI4 PAEP PAF1 PAFAH1B1 PAIP2 PAK1 PAK5 PALB2 PAPSS2 PAQR5 PAQR7 PAQR8 PARK7 PAX1 PAX2 PAX3 PAX5 PAX6 PAX7 PAX8 PBLD
PBX1 PBX2 PBX3 PBXIP1 PCARE PCDH15 PCDH8 PCGF2 PCM1 PCNT PCOLCE PCSK1N PCSK5 PCSK6 PDC PDCD1 PDCL PDE10A PDE11A PDE1A PDE1B PDE2A PDE3A PDE3B PDE4A
PDE4D PDE5A PDE6A PDE6B PDE6C PDE6D PDE6G PDE6H PDE8B PDE9A PDGFA PDGFB PDGFD PDILT PDLIM7 PDPK1 PDSS2 PECAM1 PEG3 PENK PEPD PER1 PER2 PER3 PEX7
PF4 PFN1 PGA4 PGA5 PGAM2 PGAP1 PGC PGF PGR PHB2 PHC1 PHC2 PHC3 PHF21A PHF3 PHOSPHO1 PHOX2B PIK3C2A PIK3CA PIK3CB PIK3CD PIK3CG PIK3R1 PIK3R2 PIK3R5
PIK3R6 PIM1 PITPNA PITX2 PIWIL1 PIWIL2 PIWIL3 PIWIL4 PJA2 PJVK PKD1 PKD1L1 PKD1L3 PKD2 PKD2L1 PKDCC PKP1 PKP2 PLA2G1B PLA2G2A PLA2G4A PLA2G6 PLA2G7 PLA2R1 PLAG1
PLAGL2 PLAT PLAU PLAUR PLCB1 PLCB2 PLCG1 PLCG2 PLCZ1 PLEK PLEKHA1 PLEKHB1 PLG PLK2 PLN PLOD3 PLTP PLXDC2 PLXNA1 PLXNA2 PLXNA3 PLXNB1 PLXND1 PMCH PML
PNKD PNLIP PNLIPRP2 PNOC POFUT1 POFUT3 POGK POLR2A POLR2B POLR2C POLR2D POLR2E POLR2F POLR2G POLR2H POLR2I POLR2J POLR2K POLR2L POMK POMT1 POU1F1 POU3F4 POU4F1 POU4F2
POU4F3 POU5F1 POU6F2 PPARA PPARGC1A PPARGC1B PPAT PPBP PPDPF PPDPFL PPEF2 PPHLN1 PPIA PPIL2 PPL PPP1CA PPP1CB PPP1CC PPP1R13L PPP1R1B PPP3CA PPP3CB PPT1 PPY PRCD
PRCP PRDM1 PRDM14 PRDM16 PRELID1 PREX2 PRKACA PRKACB PRKACG PRKAR1A PRKAR1B PRKAR2A PRKAR2B PRKCA PRKCB PRKCD PRKCE PRKCG PRKCH PRKCQ PRKCZ PRKDC PRKG1 PRKG2 PRKN
PRKRIP1 PRL PRLR PRM1 PRM2 PRMT5 PRNP PROC PROCR PROK2 PROM1 PROP1 PROS1 PROX1 PROX2 PROZ PRPH2 PRR15 PRR4 PRRT2 PRSS1 PRSS2 PRSS3 PRTG PRTN3
PSAP PSEN1 PSEN2 PSME4 PSPN PTAFR PTCH1 PTCH2 PTCHD1 PTEN PTGDR PTGER3 PTGIR PTGS2 PTHLH PTK2 PTN PTP4A1 PTPN1 PTPN11 PTPN6 PTPRJ PTPRO PTPRZ1 PTTG1IP
PXN PYCARD PYGO1 PYGO2 PYY RAB11A RAB11FIP2 RAB23 RAB27A RAB3A RAB5A RABGGTA RABGGTB RAC1 RAC2 RAC3 RACGAP1 RAD51B RAD51C RADIL RAF1 RAI1 RAMP2 RAP1A RAP1B
RAP1GDS1 RAPGEF3 RAPGEF4 RARA RARB RARG RASGRF1 RASGRP1 RASGRP2 RASIP1 RASL10B RASSF2 RAX RAX2 RBBP6 RBBP7 RBBP8 RBFOX1 RBFOX2 RBM11 RBM15 RBM19 RBM4 RBM4B RBP3
RBP4 RBPJ RBSN RC3H2 RCAN1 RCAN2 RCOR1 RCSD1 RCVRN RD3 RDH10 RDH12 RDH5 RDH8 RECQL4 REEP2 REG3A REL RELA RELB RELN REN RERE RET RETREG1
RFNG RFTN1 RGCC RGR RGS14 RGS16 RGS2 RGS9 RHAG RHO RHOA RHOB RHOG RHOXF1 RIC8A RIF1 RIMS1 RIN1 RING1 RIPOR2 RIPPLY1 RIPPLY2 RLBP1 RMI1 RNF111
RNF114 RNF17 RNF180 RNF2 RNLS ROCK1 ROCK2 ROM1 ROR2 RORA RORC RP1 RP2 RP9 RPE65 RPGR RPGRIP1 RPGRIP1L RPL38 RPS4X RPS4Y1 RPS6KA2 RPS6KB1 RREB1 RRH
RRM2B RS1 RSAD2 RSPO2 RSPO3 RTF1 RTL1 RTTN RUNX1 RUNX2 RUNX3 RYBP RYR1 RYR2 RYR3 S100A8 S100A9 S100B S1PR1 S1PR3 SAG SALL1 SALL4 SATB2 SAV1
SCARB1 SCG3 SCMH1 SCN10A SCN1A SCN1B SCN2B SCN3B SCN4A SCN4B SCN5A SCN7A SCN8A SCN9A SCNN1A SCNN1B SCNN1D SCNN1G SCO2 SCT SCTR SCUBE1 SCX SEH1L SELE
SELENOP SELL SELP SELPLG SEMA3C SEMA3E SEMA3G SEMA4D SEMA5A SENP2 SERP1 SERPINA1 SERPINA10 SERPINA3 SERPINA5 SERPINA7 SERPINB2 SERPINB6 SERPINC1 SERPIND1 SERPINE1 SERPINE2 SERPINF1 SERPINF2 SERPING1
SERPINH1 SETD1A SETD2 SETDB2 SEZ6 SEZ6L SF3B1 SFN SFRP1 SFRP2 SFRP4 SFRP5 SFTPA1 SFTPA2 SFTPB SFTPC SFTPD SGCA SGCD SGCG SGCZ SGIP1 SGK1 SGPL1 SH2B1
SH2B2 SH2B3 SHANK1 SHANK2 SHANK3 SHARPIN SHC1 SHC3 SHH SHISA2 SHISA3 SHROOM3 SHROOM4 SI SIAH3 SIK3 SIM2 SIN3A SIRPA SIRPG SIRT1 SIX1 SIX2 SIX3 SIX6
SKI SLC11A1 SLC11A2 SLC12A1 SLC12A2 SLC12A5 SLC15A1 SLC16A1 SLC16A3 SLC16A8 SLC17A7 SLC17A8 SLC18A2 SLC1A2 SLC1A3 SLC1A4 SLC22A16 SLC22A2 SLC22A4 SLC22A6 SLC24A1 SLC24A2 SLC24A4 SLC25A25 SLC26A2
SLC26A3 SLC26A4 SLC26A5 SLC26A6 SLC26A7 SLC26A8 SLC29A1 SLC2A14 SLC34A1 SLC3A2 SLC40A1 SLC45A2 SLC4A5 SLC52A3 SLC5A1 SLC67A1 SLC6A1 SLC6A2 SLC6A3 SLC6A4 SLC6A8 SLC7A10 SLC7A11 SLC7A2 SLC7A5
SLC7A6 SLC7A7 SLC7A8 SLC7A9 SLC8A1 SLC8A2 SLC8A3 SLC9A1 SLC9A4 SLC9C1 SLCO4C1 SLIT2 SLITRK1 SLITRK5 SLITRK6 SLMAP SLURP1 SMAD1 SMAD2 SMAD3 SMAD4 SMAD5 SMAD6 SMARCA4 SMARCB1
SMARCD3 SMC1A SMC3 SMO SMPX SMTN SNAI1 SNAI2 SNCA SNCG SNRPE SNTA1 SNTB1 SOAT1 SOAT2 SOBP SOCS3 SOD1 SOD2 SORBS1 SORBS3 SORCS3 SORT1 SOS1 SOST
SOSTDC1 SOX14 SOX17 SOX18 SOX2 SOX21 SOX4 SOX6 SOX8 SOX9 SP1 SP2 SP3 SP8 SPARC SPART SPATA16 SPATA19 SPATA2 SPATA20 SPATA24 SPATA6 SPATA7 SPATA9 SPDEF
SPDYA SPESP1 SPI1 SPIN1 SPINT1 SPMAP2 SPP2 SPR SPRED1 SPRED2 SPRED3 SPRR1A SPRR1B SPRR2A SPRR2B SPRR2D SPRR2E SPRR2F SPRR2G SPRR3 SPRR4 SPRY2 SPRY3 SPRY4 SPTBN2
SPTBN4 SRC SRF SRGN SRRM4 SRRT SRSF1 SS18 SSBP3 SSC5D SSPN SST SSTR1 SSTR2 ST3GAL4 ST6GAL2 STAC3 STAG2 STAT1 STAT3 STAT5A STAT5B STATH STBD1 STC1
STIL STIM1 STING1 STK36 STK4 STK40 STOML2 STRA6 STRAP STRBP STRC STX4 STXBP3 SUCO SUFU SULF1 SULF2 SULT2A1 SYK SYNGAP1 SZT2 TAAR1 TAAR2 TAAR6 TAAR8
TAC1 TACR1 TACR2 TACSTD2 TAF7L TAFAZZIN TAL2 TANC1 TAPT1 TAS1R1 TAS1R2 TAS1R3 TAS2R20 TAS2R3 TAS2R4 TAS2R5 TAS2R60 TBATA TBC1D8 TBCE TBK1 TBL1X TBPL2 TBR1 TBX1
TBX18 TBX20 TBX21 TBX22 TBX3 TBX4 TBX5 TBX6 TBXA2R TBXT TCAP TCF15 TCF21 TCF7L1 TCF7L2 TCFL5 TCHH TCL1A TCP11 TCTN1 TDRD1 TDRD12 TDRD6 TDRD9 TECTA
TEK TESMIN TET1 TET2 TF TFAP2A TFAP2B TFAP2C TFCP2L1 TFF1 TFF2 TFF3 TFPI TFPI2 TGFB1 TGFB2 TGFB3 TGFBI TGFBR1 TGFBR2 TGIF1 TGM1 TGM2 TGM3 TH
THBD THBS1 THBS3 THBS4 THPO THRA THRB TIMELESS TIMM10 TIMM13 TIMM8B TIMM9 TIMP1 TIMP3 TIPARP TJP1 TJP2 TLE1 TLE5 TLL2 TLN1 TLR2 TLR4 TLR9 TLX3
TMC1 TMC2 TMEM107 TMEM198 TMEM79 TMEM88 TMIE TMOD1 TMOD2 TMOD3 TMOD4 TMPRSS11D TMPRSS11E TMPRSS3 TMSB4X TMTC3 TNF TNFAIP8 TNFRSF11A TNFRSF17 TNFRSF19 TNFSF11 TNFSF4 TNKS2 TNNC1
TNNC2 TNNI2 TNNI3 TNNT1 TNNT3 TNP1 TNP2 TNR TNS2 TNXB TOP1 TP53 TP63 TP73 TPCN2 TPGS1 TPH1 TPI1 TPM1 TPM2 TPM3 TPM4 TPP1 TPRN TRAF4
TRAF6 TRAM2 TRDN TREH TREM1 TRERF1 TRH TRIM54 TRIM56 TRIM63 TRIM72 TRIML1 TRMT1L TRPA1 TRPC1 TRPC3 TRPC6 TRPC7 TRPM1 TRPM3 TRPM4 TRPM5 TRPM8 TRPV1 TRPV2
TSC22D3 TSHZ1 TSHZ2 TSHZ3 TSNAX TSNAXIP1 TSPEAR TSSK1B TSSK2 TSSK3 TSSK4 TSSK6 TTC21B TTC8 TTN TUB TUBA4A TUBD1 TULP1 TULP2 TULP3 TUSC2 TUSC3 TUT4 TWIST1
TWSG1 TXK TXNDC2 TXNDC8 TXNRD3 TYR UBE3A UBR3 UCHL1 UCN UCN2 UCN3 UCP3 UGT1A1 UGT1A7 UMOD UMPS UNC119 UNC13A UNC13B UNC79 UNCX UPK2 UPRT USF2
USH1C USH1G USH2A USP2 USP46 USP7 USP9X UTP14C UTP25 UTRN UTS2 UTS2R VAMP2 VAMP3 VAMP8 VANGL1 VANGL2 VAV1 VAV2 VAV3 VAX2 VCAN VCL VDAC1 VDR
VEGFA VEGFB VEGFC VEGFD VENTX VGF VIP VIPR1 VKORC1 VLDLR VPS45 VPS54 VPS72 VSIG1 VSX1 VSX2 VTI1A VWF WAS WDR1 WDR18 WDR19 WDR36 WDR47 WDR48
WDTC1 WEE1 WFS1 WHRN WIF1 WIPF3 WLS WNK4 WNT1 WNT10A WNT10B WNT11 WNT16 WNT2B WNT3 WNT3A WNT4 WNT5A WNT6 WNT7A WNT7B WNT8B WNT9A WNT9B WT1
WWTR1 XCL2 XDH XPA XPNPEP3 XRCC2 YAP1 YES1 YWHAE YWHAZ YY1 ZAR1 ZBTB16 ZBTB7A ZBTB7B ZDHHC21 ZEB1 ZEB2 ZFAND5 ZFHX2 ZFP36L1 ZFP36L2 ZFP41 ZFPM1 ZFPM2
ZFR ZGLP1 ZHX2 ZIC1 ZIC2 ZIC3 ZMYM3 ZMYM4 ZMYM6 ZNF256 ZNF260 ZNF267 ZNF3 ZNF354A ZNF358 ZNF385A ZNF45 ZNF513 ZNF521 ZNF541 ZNF7 ZNF74 ZNF830 ZNF875 ZSCAN10
ZSCAN2 ZSWIM9
